Organism: Homo sapiens
Source: Harmonizome dataset dbGAP Gene-Trait Associations
Set type: trait
Association: gene-trait associations curated from genetic association studies
Measurement: genetic association by data aggregation from genome-wide association and other genetic association studies

Genes (14):
- ATP10B (ATPase phospholipid transporting 10B (putative))
- SLC37A1 (solute carrier family 37 member 1)
- HDAC9 (histone deacetylase 9)
- ZNF780B (zinc finger protein 780B)
- PRPF40A (pre-mRNA processing factor 40A)
- ARL6IP6 (ARF like GTPase 6 interacting protein 6)
- DNER (delta/notch like EGF repeat containing)
- B3GLCT (beta 3-glucosyltransferase)
- DRD2 (dopamine receptor D2)
- CYP2U1 (cytochrome P450 family 2 subfamily U member 1)
- TULP4 (TUB like protein 4)
- MGAT5 (alpha-1,6-mannosylglycoprotein 6-beta-N-acetylglucosaminyltransferase)
- BMP8A (bone morphogenetic protein 8a)
- BMP8B (bone morphogenetic protein 8b)

Gene list: Atrial Natriuretic Factor
disease cluster belonging to disease group cardiovascular (Genetic Association Database)
